Oral Ulcer
Homo sapiens, Enrichr library GeDiPNet 2023

Set type: genes associated with a disease
Resource: http://gedipnet.bicnirrh.res.in/

Genes (79):
- ARL17B (ARF like GTPase 17B)
- C1QA (complement C1q A chain)
- C1R (complement C1r)
- C4A (complement C4A (Chido/Rodgers blood group))
- CAT (catalase)
- CCR1 (C-C motif chemokine receptor 1)
- CDSN (corneodesmosin)
- CRB1 (crumbs cell polarity complex component 1)
- CRLF1 (cytokine receptor like factor 1)
- CYP21A2 (cytochrome P450 family 21 subfamily A member 2)
- DCLRE1C (DNA cross-link repair 1C)
- EDN1 (endothelin 1)
- EHMT2 (euchromatic histone lysine methyltransferase 2)
- ELANE (elastase, neutrophil expressed)
- ERAP1 (endoplasmic reticulum aminopeptidase 1)
- FAS (Fas cell surface death receptor)
- GFI1 (growth factor independent 1 transcriptional repressor)
- GIMAP6 (GTPase, IMAP family member 6)
- GSDMD (gasdermin D)
- HLA-A (major histocompatibility complex, class I, A)
- HLA-B (major histocompatibility complex, class I, B)
- HLA-DPA1 (major histocompatibility complex, class II, DP alpha 1)
- HLA-DPB1 (major histocompatibility complex, class II, DP beta 1)
- HLA-DQA2 (major histocompatibility complex, class II, DQ alpha 2)
- HLA-J (major histocompatibility complex, class I, J (pseudogene))
- IFNGR1 (interferon gamma receptor 1)
- IFT80 (intraflagellar transport 80)
- IKZF1 (IKAROS family zinc finger 1)
- IL10 (interleukin 10)
- IL12A (interleukin 12A)
- IL12A-AS1 (IL12A antisense RNA 1)
- IL12RB1 (interleukin 12 receptor subunit beta 1)
- IL19 (interleukin 19)
- IL20 (interleukin 20)
- IL23R (interleukin 23 receptor)
- IL7R (interleukin 7 receptor)
- IQCJ-SCHIP1 (IQCJ-SCHIP1 readthrough)
- IRAK1 (interleukin 1 receptor associated kinase 1)
- IRF8 (interferon regulatory factor 8)
- KLRC4 (killer cell lectin like receptor C4)
- LEP (leptin)
- LINC01100 (long independently transcribed non-coding RNA 1100)
- LINC02009 (long independently transcribed non-coding RNA 2009)
- LTF (lactotransferrin)
- LYZ (lysozyme)
- LZTFL1 (leucine zipper transcription factor like 1)
- MAPKAPK2 (MAPK activated protein kinase 2)
- MEFV (MEFV innate immunity regulator, pyrin)
- MUC22 (mucin 22)
- NFKB1 (nuclear factor kappa B subunit 1)
- NOD2 (nucleotide binding oligomerization domain containing 2)
- NOTCH4 (notch receptor 4)
- NSMCE2 (NSE2 SUMO ligase component of SMC5/6 complex)
- PDE4D (phosphodiesterase 4D)
- PGPEP1 (pyroglutamyl-peptidase I)
- POLR1HASP (POLR1H antisense, pseudogene)
- PPP5C (protein phosphatase 5 catalytic subunit)
- PSMB9 (proteasome 20S subunit beta 9)
- PSORS1C1 (psoriasis susceptibility 1 candidate 1)
- PSORS1C2 (psoriasis susceptibility 1 candidate 2)
- PTPRC (protein tyrosine phosphatase receptor type C)
- QTMAN (queuosine-tRNA mannosyltransferase)
- RELA (RELA proto-oncogene, NF-kB subunit)
- RREB1 (ras responsive element binding protein 1)
- SCHIP1 (schwannomin interacting protein 1)
- SLC37A4 (solute carrier family 37 member 4)
- SLC46A1 (solute carrier family 46 member 1)
- SPMIP7 (sperm microtubule inner protein 7)
- SPP1 (secreted phosphoprotein 1)
- SRP54 (signal recognition particle 54)
- STAT4 (signal transducer and activator of transcription 4)
- TAP1 (transporter 1, ATP binding cassette subfamily B member)
- TAP2 (transporter 2, ATP binding cassette subfamily B member)
- TCIRG1 (T cell immune regulator 1, ATPase H+ transporting V0 subunit a3)
- TLR4 (toll like receptor 4)
- TNFAIP3 (TNF alpha induced protein 3)
- TNXB (tenascin XB)
- TRIM31 (tripartite motif containing 31)
- UBAC2 (UBA domain containing 2)
